FAM116A
Homo sapiens, Enrichr library BioPlex 2017

Set type: proteins that physically interact with the named protein or belong to its complex
Resource: http://bioplex.hms.harvard.edu/

Genes (12):
TGFBR2 EFNB3 HAVCR2 PDCD1 BTN2A1 VSIG4 PRKCSH RNF19B PMEL TPCN2 SPACA1 EFNB2
